Compound: RACLOPRIDE
Species: Homo sapiens
Database: Probes & Drugs

Targets (9):
- HTR7 (5-hydroxytryptamine receptor 7): biochemical pActivity 5.3
- HTR2C (5-hydroxytryptamine receptor 2C): biochemical pActivity 5.3
- DRD4 (dopamine receptor D4): biochemical pActivity 6.04
- DRD2 (dopamine receptor D2): biochemical pActivity 8.94
- HRH1 (histamine receptor H1): biochemical pActivity 5.07
- HTR2A (5-hydroxytryptamine receptor 2A): biochemical pActivity 5.27
- DRD3 (dopamine receptor D3): biochemical pActivity 8.83
- HTR6 (5-hydroxytryptamine receptor 6): biochemical pActivity 5.3
- DRD1 (dopamine receptor D1): biochemical pActivity 6.04
